Organism: Schizosaccharomyces pombe
Source: PomBase single-locus phenotype annotations

Genes whose perturbation gives this phenotype (1):
- fft3 (protein Fft3): fft3delta (deletion, Chromatin immunoprecipitation experiment) PMID:21437270

Phenotype: increased H2A.Z level at centromere inner repeat
A cell phenotype in which the amount of the histone variant H2A.Z found associated with chromatin in centromere inner repeat regions is higher than normal when the cell is in the vegetative growth phase of the life cycle.
Identifier: FYPO:0005924
Synonyms: H2A.Z accumulation at centromere inner repeat; increased H2A.Z level at centromere imr during vegetative growth; increased H2A.Z level at centromere inner repeat region during vegetative growth; increased H2A.Z level in chromatin at centromere inner repeat
Parent terms: is a increased protein level in chromatin
